Organism: Sus scrofa
Source: Gene Ontology annotations
Aspect: cellular component
Evidence codes: IBA biological aspect of ancestor; IEA electronic annotation

Genes annotated directly (1):
- GTF2A1L: part of, IBA

Genes annotated directly: part of, IEA (10):
A0A287BPL9, GTF2B, GTF2E1, GTF2E2, GTF2F1, GTF2H3, GTF2H4, TAF13, TAF6L, TCEA1

Genes annotated directly: part of, IBA; IEA (5):
- TAF10 (TATA-box binding protein associated factor 10)
- GTF2A1
- TAF9 (TATA-box binding protein associated factor 9)
- TAF9B (TATA-box binding protein associated factor 9b)
- TAF5 (TATA-box binding protein associated factor 5)

Genes annotated directly: part of, IEA; IBA (12):
TAF11, TAF2, TAF12, TAF4, A0A8W4FLZ6, TAF8, TAF4B, TAF6, A0A8W4FA63, TAF7, TAF3, TAF7L

GO term: transcription factor TFIID complex
A complex composed of TATA binding protein (TBP) and TBP associated factors (TAFs); the total mass is typically about 800 kDa. Most of the TAFs are conserved across species. In TATA-containing promoters for RNA polymerase II (Pol II), TFIID is believed to recognize at least two distinct elements, the TATA element and a downstream promoter element. TFIID is also involved in recognition of TATA-less Pol II promoters. Binding of TFIID to DNA is necessary but not sufficient for transcription initiation from most RNA polymerase II promoters.
Identifier: GO:0005669
Parent terms: is a RNA polymerase II transcription regulator complex; part of RNA polymerase II, holoenzyme
